microRNA set: cellular response to fluid shear stress (GO:0071498)
Species: Rattus norvegicus
Database: miEAA, GO Annotations indirect mature

microRNAs (1):
rno-miR-29b-3p
